microRNA set: regulation of mesenchymal stem cell differentiation (GO:2000739)
Species: Rattus norvegicus
Database: miEAA, GO Annotations indirect mature

microRNAs (1):
rno-miR-34a-3p
